Organism: Xenopus tropicalis
Source: Alliance of Genome Resources disease annotations
Evidence codes: IEA electronic annotation

Associated genes (19):
- ap3b1 (adaptor related protein complex 3 subunit beta 1): implicated via orthology, IEA based on AP3B1 (Hsa)
- bloc1s1 (biogenesis of lysosomal organelles complex 1 subunit 1): implicated via orthology, IEA based on Blos1 (Dme), bloc1s1 (Dre)
- bloc1s2 (biogenesis of lysosomal organelles complex-1, subunit 2): implicated via orthology, IEA based on bloc1s2 (Dre)
- bloc1s4 (biogenesis of lysosomal organelles complex-1, subunit 4, cappuccino): implicated via orthology, IEA based on Bloc1s4 (Mmu)
- bloc1s5 (biogenesis of lysosomal organelles complex 1 subunit 5): implicated via orthology, IEA based on Bloc1s5 (Mmu)
- ccl5 (chemokine (C-C motif) ligand 5): marker via orthology, IEA based on CCL5 (Hsa)
- ccz1b (CCZ1 homolog B, vacuolar protein trafficking and biogenesis associated): implicated via orthology, IEA based on ccz-1 (Cel)
- cxcr4 (C-X-C motif chemokine receptor 4): marker via orthology, IEA based on CXCR4 (Hsa)
- dtnbp1 (dystrobrevin binding protein 1): implicated via orthology, IEA based on dtnbp1a (Dre)
- hps3 (HPS3, biogenesis of lysosomal organelles complex 2 subunit 1): implicated via orthology, IEA based on HPS3 (Hsa)
- hps4 (HPS4, biogenesis of lysosomal organelles complex 3 subunit 2): implicated via orthology, IEA based on HPS4 (Hsa)
- hps5: implicated via orthology, IEA based on HPS5 (Hsa)
- hps6 (HPS6, biogenesis of lysosomal organelles complex 2 subunit 3): implicated via orthology, IEA based on HPS6 (Hsa)
- kxd1 (KxDL motif containing 1): implicated via orthology, IEA based on Kxd1 (Mmu)
- rab38 (RAB38, member RAS oncogene family): implicated via orthology, IEA based on Rab38 (Rno)
- rabggta (Rab geranylgeranyltransferase subunit alpha): implicated via orthology, IEA based on Rabggta (Mmu)
- slc7a11 (solute carrier family 7 member 11): implicated via orthology, IEA based on Slc7a11 (Mmu)
- snapin (SNAP-associated protein): implicated via orthology, IEA based on snpn-1 (Cel)
- vps33a (VPS33A, CORVET/HOPS core subunit): implicated via orthology, IEA based on Vps33a (Mmu)

Further genes annotated to more specific terms (5):
- ap3d1 (adaptor related protein complex 3 subunit delta 1)
- bloc1s3 (biogenesis of lysosomal organelles complex-1, subunit 3)
- bloc1s6 (biogenesis of lysosomal organelles complex-1, subunit 6, pallidin)
- hps1 (HPS1, biogenesis of lysosomal organelles complex 3 subunit 1)
- rab27a (RAB27A, member RAS oncogene family)

Disease: Hermansky-Pudlak syndrome
A syndrome characterized by oculocutaneous albinism, bleeding problems due to platelet storage pool defect, visual impairment and lysosomal accumulation of ceroid lipofuscin.
Identifier: DOID:3753
Synonyms: Hermanski-Pudlak syndrome; HPS
Parent terms: is a platelet storage pool deficiency; is a Inherited Blood Coagulation Disease; is a Syndromic Oculocutaneous Albinism
Child terms with annotated genes: Hermansky-Pudlak syndrome 1 (3); Hermansky-Pudlak syndrome 2 (2); Hermansky-Pudlak syndrome 3 (1); Hermansky-Pudlak syndrome 4 (1); Hermansky-Pudlak syndrome 5 (1); Hermansky-Pudlak syndrome 6 (1); Hermansky-Pudlak syndrome 7 (1); Hermansky-Pudlak syndrome 8 (1); Hermansky-Pudlak syndrome 9 (1); Hermansky-Pudlak syndrome 10 (1); Hermansky-Pudlak syndrome 11 (1)
